GOBP_COMPLEMENT_ACTIVATION_LECTIN_PATHWAY
Homo sapiens, MSigDB 2026.2.Hs, GO biological process

complement activation, lectin pathway

Exact source: GO:0001867

Members (15):
- A2M (alpha-2-macroglobulin)
- C2 (complement C2)
- C3 (complement C3)
- C4A (complement C4A (Chido/Rodgers blood group))
- C5 (complement C5)
- COLEC10 (collectin subfamily member 10)
- COLEC11 (collectin subfamily member 11)
- FCN1 (ficolin 1)
- FCN2 (ficolin 2)
- FCN3 (ficolin 3)
- KRT1 (keratin 1)
- MASP1 (MBL associated serine protease 1)
- MASP2 (MBL associated serine protease 2)
- MBL2 (mannose binding lectin 2)
- SERPING1 (serpin family G member 1)
